Cell type: Mesenchymal cell, Serum exosome, Undefined
Species: Homo sapiens
Database: CellMarker 2.0
Cell Ontology: CL:0008019
Papers: Tumor-suppressive circRHOBTB3 is excreted out of cells via exosome to sustain colorectal cancer cell fitness. Molecular cancer 2022 (PMID 35148775)
Tissue: Serum exosome
Condition: Undefined

Marker genes (1):
- Vimentin: experiment (PMID 35148775)
